# administration

Organism: Homo sapiens
Source: Harmonizome dataset GeneRIF Biological Term Annotations
Set type: biological term
Association: gene-biological term associations from literature-supported statements describing functions of genes
Measurement: association by literature curation

Genes (235):
SERPINE1, FAAH, SRC, POR, CCN2, NPPA, CCL2, IL6ST, HAMP, BCL11A, TGFB3, GSTT1, HIF1A, LEPR, CNMD, INS, GCG, PTEN, IL11, MCL1, GH1, GGH, TLR4, MUC1, SCO2,
GLP1R, CFH, BCL2L11, TNFRSF10B, IFNAR2, MAOA, FASLG, APOE, AGL, CYP2A6, FSHB, EPO, GP5, ABCB1, DPP4, GHRH, SLC6A4, AGT, CAMP, DRD4, CRH, ADAMTS13, FGF10, CES2, EGF,
MIR16-1, GHRL, SOD3, USP5, FOXP3, CD46, AMH, NFYA, LPL, ITLN1, BMP2, ITGAM, IFNG, RELA, TFEB, IGF1R, AVP, TGFB1, LEP, HSD11B2, IKZF2, CYP1A1, MIR92A2, IRS1, DPYD,
INHBA, REN, NFE2L2, ADRA1A, ADAR, IL7, CRYAB, PDE4B, PAPSS2, KIF2C, TAC1, G6PD, APOB, TBC1D1, TNFSF10, FGF7, TPP1, TPMT, SLC22A5, MMP9, MAPK1, GDF2, DAOA, PLAT, VWF,
IL18BP, SOCS2, SERPINA12, KRAS, PROM1, SLC25A20, SLCO1B1, CYP3A4, SLC6A9, ANKK1, ADH1B, NAMPT, ADAM17, MSTN, ESR1, MIR16-2, TNF, DPP6, TF, POMC, BDNF, CSF3, IL6R, IL6, CRP,
TNFRSF8, TPM1, SERPINA4, F2, MAPT, LTF, GBA1, CD81, SLC19A2, TRHR, FSHR, PTH, ABCG2, CNGB3, BDKRB2, NAT2, PPARGC1A, AR, ADORA2A, C3, NPPB, CALCA, SLC15A1, VCAM1, NPW,
FGF2, CYP2D6, PIK3CG, BMP7, F3, CXADR, ANGPT1, SFTPD, DUSP1, APOA1, ATR, FPGS, HBEGF, ALPL, GSTM1, FLT3LG, ULBP2, ABCC1, AREG, SLC36A1, KISS1, CDA, PROC, PTGS2, ALOX5,
OGG1, ANGPT2, E2F1, IL1B, GP1BA, AQP9, IGF1, PDCD1LG2, SLC29A1, IMPDH1, ESR2, GFAP, HGF, EGFR, SLC6A2, CGB5, VEGFA, GKN1, STAT3, CYP24A1, TERT, IMPDH2, CYP2C9, FLT3, AHSG,
PRL, PLA2G7, APOA4, IL2RB, MTHFR, IGFBP1, IL18, FGF23, NOS3, IGF2, ERBB2, ALDH2, FANCA, BCL2, CTSB, OXT, IL15, CES1, SLC25A13, INHBB, IL7R, VDR, MAPK3, IL10, ADSL,
KDR, SOCS3, CD1D, MAPK14, AKT1, APP, CYP2C19, CYP1A2, VASP, ACE
